# Escitalopram

Organism: Homo sapiens
Source: DSigDB
Evidence: approved drug, ChEMBL activity

Targets (2):
- CYP2C19 (cytochrome P450 family 2 subfamily C member 19): AC50 3162.28 nM; Potency 3162.3 nM
- CYP2C9 (cytochrome P450 family 2 subfamily C member 9): Potency 3162.3 nM; AC50 3162.28 nM
